Organism: Homo sapiens
Source: Probes & Drugs

Targets (4):
- ALOX5 (arachidonate 5-lipoxygenase): biochemical pActivity 5.7
- MAPT (microtubule associated protein tau): biochemical pActivity 6.9
- OXER1 (oxoeicosanoid receptor 1): agonist; biochemical pActivity 6.85
- TRPV1 (transient receptor potential cation channel subfamily V member 1): activator

Compound: PD045498
